Organism: Homo sapiens
Source: ChEA3 tissue library, upper GI
Content: genes co-expressed with the factor in samples of this tissue

Co-expressed genes (300):
RPL7P44, PHB1P4, EEF1E1-BLOC1S5, CH17-53B9.2, NUTF2P6, HUS1B, CTB-47B8.1, AC005262.4, RP11-434D2.9, RPL15P2, RP11-106M7.4, TNFSF4, ARFRP1, BOD1, PRPH2, RP11-462B18.1, GPATCH3, ZNF704, MATR3, MAGIX, RASL11B, NFU1P2, GOLGA8T, CAMK1G, TIA1,
CTC-554D6.1, ADAMTS8, RPS23, TMEM65, RP11-351O1.3, MED14, NELL1, RPL21P47, AKR1B1P7, NLRC4, ZC3H13, RPL21P11, MRPL50, CLEC10A, RP11-530A18.1, KAZALD1, NPM2, TUSC1, MEIS1, RP5-836E8.1, SPAG8, RP11-129H15.4, RP11-289K10.1, PPP2R2B, NONOP2,
NPM1P51, RP11-2G17.1, EIF5AP2, SUB1P1, OR7E106P, RP11-122G18.9, CDH9, TTLL6, RP11-1212A22.7, SETP11, TRH, RP1-179P9.3, RP3-522P13.2, STOX1, SMU1, RP11-228G3.1, ROBO1, TTLL1, RBMX2P3, LY86, ESYT3, USP29, AC011380.8, ULK4P1, DAP3P1,
PKIB, RP1-272E8.1, AC003006.7, CEACAM4, PNMA5, NCF1C, WDR33, ZNF266, ARL6IP5, ZNF711, FGD5P1, PCDHA14, SPICE1, CRIPT, EPOR, FUBP1, SEL1L, ZNF575, C1DP1, HOXB3, TNKS, HSPD1P10, PMCHL1, ACTA2, SIRT1,
SPRED1, RP11-187C18.3, CCDC171, ZNF467, RP11-475I24.1, KIF21A, H1-1, CCL3L3, MMP28, METTL14, N4BP2, ARID4A, EXOSC8, CCL3L1, CXXC4, RP11-395C3.1, CSNK1A1L, WASH5P, SRMP2, NOL7, PTCH1, GTF2F2, ATP2B3, FAM229B, CTD-2073O6.1,
PIRT, HNRNPCP6, LSM5, RPL27AP8, PRRT1, ANAPC4, EEF1B2P6, TMTC4, RP11-745A24.2, DCTN6, CEP89, FREM2, IGF1, MXD3, ADD3, NDUFAF7, DISP3, SIGLEC12, SOWAHD, IL18RAP, CDC42BPA, ZNF226, ARSD, UTP14C, ANKRD36B,
TBX19, ANKRD13C, DYRK1A, IRF8, MPLKIP, CCL3, ANKRD12, PHF3, POLL, H3P16, FAXC, AC022182.2, CCDC77, CCDC14, LILRB3, HEBP2, MARCKSL1, PYROXD1, SNAP25, VRTN, FLI1, PTCHD4, FADS2, NPPA, NEO1,
SETP9, RP1-232L22__B.1, MRPL45, TBCK, TAFA1, CPSF7, USP25, ZBED10P, PCM1, RBBP9, RP11-831H9.11, RHOU, FAM131A, NOS2P3, CHCHD1, CTD-2576F9.1, KIF20A, WLS, TPT1, RP11-232L2.1, ADAM5, ST6GAL2, PITPNC1, RBFOX2, HMGB2,
CADM2, EIPR1, SHANK1, RP11-124G5.1, PPP1R3E, RP11-809N15.3, ETNK1, RP11-848G14.5, ZNF555, ACSF3, GTF2E2, ADGRL3, MTM1, CCDC82, BDH2, DSTNP2, TRIM26BP, ST7L, DDX46, IGFLR1, HLA-DPB1, ZNF264, KCNH1, DMTF1, S1PR2,
SARM1, NXNL1, UBR1, ZNF708, ANK2, CACHD1, ANKRD36, ZFPL1, CTB-159G17.4, SLC8A1, ADSS1, KMT2A, HNRNPA1P42, CHMP2A, RIBC2, RP11-613M10.9, RP11-648L3.1, CD300LF, SLC35A1, ASPDH, GRIK3, MAPK10, PTH2R, RP11-298I3.5, ELF2,
SUV39H2, NSRP1P1, DYNC1I2, RPS4X, OGT, CLASP2, GLCE, GUCA1A, TMEM263, AL365202.1, PROM1, UBB, RTKN2, COXFA4, PARP8, TAS2R30, FRS2, ATP2B1, TRMT61A, PTCH2, ZRSR2, H3-3A, RPL7P11, SNW1, RPL17P49,
KAT2B, COL15A1, XX-CR54.1, TSPAN18, EEF1A1, RP11-490G8.1, CDCA3, GNA13, WSB1, IGIP, H3C4, GBE1, TAS2R20, RP11-1415C14.3, ARFGEF3, CHD2, RP1-95L4.4, DOC2A, TDP1, ZNF823, SPRED3, PDE6C, SFPQ, AC097713.5, SMAP2

Transcription factor: ZNF84 (zinc finger protein 84)
